GO term: cellular response to thyroxine stimulus
Species: Homo sapiens
Database: Gene Ontology annotations
Description: A change in state or activity of a cell (in terms of movement, secretion, enzyme production, gene expression, etc.) as a result of a thyroxine stimulus.
Identifier: GO:0097069
Synonyms: cellular response to T4 stimulus
Parent terms: is a cellular response to amino acid stimulus; is a cellular response to thyroid hormone stimulus; is a response to thyroxine; is a cellular response to oxygen-containing compound; is a cellular response to L-phenylalanine derivative
Aspect: biological process
Evidence codes: IEA electronic annotation

Genes annotated directly (2):
- GCLC (glutamate-cysteine ligase catalytic subunit): involved in, IEA
- GCLM (glutamate-cysteine ligase modifier subunit): involved in, IEA
